Organism: Homo sapiens
Source: ChEA3 tissue library, ovary
Content: genes co-expressed with the factor in samples of this tissue

Co-expressed genes (300):
IGLV3-16, RP11-60C6.3, XXBAC-BPGBPG24O18.1, EEF1DP8, IGLV4-3, RP11-1134I14.6, ECM1P2, RP11-76N22.1, AC136616.3, IGLV7-35, IGLV5-45, RNF121, SNRPCP6, IGKV2D-30, IGKV2D-23, AP001187.11, RP11-180I4.1, DADB-127H9.10, IGLV7-46, RP11-325O24.2, IGHG1, IGHV1-58, KATNBL1P1, CNMD, IGHV3-73,
IGHG2, SSBP3, IGHV1-69, OR51A6P, CTD-2576D5.3, IGKV1D-32, IGHG4, IGHV1-46, ELOF1, CTC-398G3.6, IGLL5, IGLV3-27, IGLV7-43, RILP, CKBP1, CH507-396I9.7, HIGD1AP3, RP11-71B7.1, IGKV2-18, CTD-3233P19.7, CCDC61, ARMH1, NGFR, IGKV1-12, RP11-54P19.1,
CH17-60O17.4, RP11-410C4.1, IGKV1D-16, IGLC5, NCR3, HNRNPA3P11, RPL18P13, AC136616.2, KRTAP5-5, MUC5B, IGHV3-48, ACTR3BP4, NRIP2, CH17-262H11.1, IGHV3-11, PTPRCAP, RP11-179D22.1, IGHV4-59, RP11-386G11.11, H2AB2, ZNF341, IGLV4-69, OR8T1P, TRBV6-2, OR9A1P,
HBA1, HBG2, CCL21, RPL17P3, CST3, RP5-877J2.1, HLA-DQB2, IGHV3-33, XXBAC-BPG246D15.9, AUTS2, RAC2, AC018738.2, ZBTB12BP, P2RY10BP, CD27, TRBC1, CD4, ITGB7, IGHV5-51, GGT5, SLC25A34, RP11-193F5.4, HLA-H, IGHG3, CD79B,
CHCHD2P9, PLEKHH2, AC005943.2, FAM180B, IGKV2-4, SELPLG, FABP5P15, SRD5A3P1, PEPD, LCK, RP11-693N9.2, RP3-340H11.2, TRAC, RP11-316E14.2, MAPK9, NRROS, GOLGA2P11, FCMR, CORO1A, RP11-622O11.5, RP11-32P22.1, DCANP1, IGKV1-39, IGLV11-55, S1PR4,
FBLN2, MTCO1P29, AC073072.6, PCED1B, COPE, CTD-2085J24.5, GGA2, ZBTB17, CTB-133G6.1, XRCC6P5, SND1, CBX4, MAN2B1, RPS3AP23, RASGRP2, HNRNPA1L3, IGKV1-9, IGLV9-49, TXNDC5, TYMP, AC018712.2, HBG1, PRR29, IGKV1-32, ADGRG5,
OR52V1P, SPATA20P1, ZAP70, IGLVI-63, AC008268.2, CEACAM21, NECAP1P1, AC233755.1, HDHD5, LDLRAD4, COP1P1, TAS1R3, HNRNPA1P69, CXCL13, MFNG, IKZF1, IGKV2-24, MZB1, NOXO1, ZBTB45, FXYD6, EIF4A3P1, TENT5C, IL21R, ITGAL,
PLA2G2D, PLVAP, SEPTIN1, HMGB1P19, FAM220BP, IGKV1OR9-1, TASL, IGKV1OR2-11, IGKV1OR2-9, IGLV3-21, ASPHD2, AC254995.1, CDK18, MMP9, EPHB6, TRAV8-4, ATP2A3, GDPD5, CRTC1, HBB, CCL19, RP11-503I22.2, CD3E, C1QC, RP11-401E5.2,
FLOT2, HLA-E, IGLC1, RPL21P3, RP11-10L12.1, KLF4P1, ITGB2, IGLV2-23, IGKV1-33, RASGRF1, COL9A3, IGKV1OR2-108, TRAF1, VEGFB, UBAP2L, H2BC27P, CLIC6, NXPE2P1, STK11IP, SIT1, GIMAP8, IGKV1-16, EVI2B, IGHV1-2, TOR3A,
GUK1, IFNLR1, SDF2L1, IGKV2D-28, CSF1R, STK25P1, GP1BA, LRP3, IGKV1-6, GAGE10, SDHDP1, RUNX3, RASA4DP, TMEM129, CT45A7, AC090960.1, RP13-36G14.3, IRF8, BCL11B, HMGB1P44, KMT2B, REXO1, IGHVII-30-1, IGHA2, IGHV3-49,
IGLV1-51, RP11-475C16.1, MYO1G, DERL3, ST6GALNAC4P1, IGKV1-5, MUC2, TECPR1, IGLV5-48, ARHGAP45, TIPE2, CSK, GVINP2, CPNE5, CXXC1, XXBAC-BPG541D20.6, BIRC7, TYROBP, ZNF123P, MEF2C, PPL, MPO, PRR13P3, RP11-812E19.9, ZNF565,
PLEKHO1, WDFY4, RP11-73E6.2, REM1, IGLJCOR18, GFI1, RP11-789L4.1, UBASH3A, RPS28P7, LRP1, GP1BB, VWF, GAK, TNFRSF4, CCND3P1, IGHA1, CD7, LMNA, ARHGAP30, ATP13A2, MNT, OR2I1, LTA, RP11-143H17.1, FBXW7

Transcription factor: NEUROG3 (neurogenin 3)
